FEN1 (Homo sapiens): relations recorded in curated interaction databases

FEN1 interacts with ACE2 (BioGRID) [PMID 36057605]; ACTC1 (BioGRID) [PMID 30890647]; ACTL6A (IntAct/BioGRID) [PMID 28514442, 33961781]; ADA (BioGRID) [PMID 31536960]; ADARB1 (BioGRID) [PMID 32433965]; ADPRS (BioGRID) [PMID 31536960]; AICDA (BioGRID) [PMID 23277564]; APEX1 (BioGRID/HPRD) [PMID 11601988]; APP (BioGRID) [PMID 21832049]; AR (BioGRID) [PMID 35785414]; ARCN1 (BioGRID) [PMID 31536960]; ARHGAP39 (BioGRID) [PMID 32203420]; ARHGDIA (IntAct/BioGRID/HPRD) [PMID 16169070]; BAP1 (BioGRID) [PMID 35446349]; BIRC3 (BioGRID) [PMID 30948266]; BLM (IntAct/BioGRID/HPRD) [PMID 14688284, 16326861]; BRD7 (BioGRID) [PMID 30940648]; BUD23 (BioGRID) [PMID 26344197]; CAPZB (BioGRID) [PMID 35271311]; CBX3 (BioGRID) [PMID 34079125]; CCNA2 (BioGRID) [PMID 12853968]; CCNF (BioGRID) [PMID 33729478, 36114006]; CDC5L (IntAct/BioGRID) [PMID 20467437]; CDK1 (BioGRID/HPRD) [PMID 12853968]; CDK2 (BioGRID/HPRD) [PMID 12853968].
FEN1 interacts with CENPA (BioGRID) [PMID 34079125]; CFTR (IntAct) [PMID 31324722, 36012204]; CHMP4C (BioGRID) [PMID 31586073]; CHPF2 (IntAct/BioGRID) [PMID 26496610]; CMPK1 (BioGRID) [PMID 31536960]; CPNE3 (IntAct/BioGRID) [PMID 30021884]; DDAH1 (BioGRID) [PMID 31536960]; DDX11 (BioGRID) [PMID 18499658]; DGCR8 (BioGRID) [PMID 34188037]; DLD (IntAct/BioGRID) [PMID 29128334]; DNA2 (BioGRID) [PMID 20019387]; DOT1L (BioGRID) [PMID 35850772]; DRG1 (BioGRID) [PMID 26344197]; DUSP19 (IntAct/BioGRID) [PMID 26186194, 28514442, 33961781]; E2F1 (BIND) [PMID 12808131]; EEF1G (IntAct/BioGRID/HPRD) [PMID 16169070]; EFTUD2 (BioGRID) [PMID 28515276]; EGFR (IntAct/BioGRID) [PMID 24780295]; ELAC2 (BioGRID) [PMID 22863883]; EME1 (IntAct) [PMID 22551069]; EME2 (IntAct) [PMID 22551069]; ENDOG (BioGRID) [PMID 16133872]; ENO1 (BioGRID) [PMID 31536960]; EP300 (BioGRID/HPRD) [PMID 11430825, 16326861, 20019387]; EZH2 (BioGRID) [PMID 36517590].
FEN1 interacts with FAM24B (BioGRID) [PMID 33961781]; FDX1 (BioGRID) [PMID 31536960]; FGB (IntAct/BioGRID) [PMID 28514442, 33961781]; FN1 (IntAct/BioGRID) [PMID 19738201]; FNDC3A (BioGRID) [PMID 32963011]; FOXA3 (IntAct/BioGRID) [PMID 25609649]; FOXL1 (IntAct/BioGRID) [PMID 25609649]; FOXO4 (IntAct/BioGRID) [PMID 25609649]; FOXP3 (IntAct/BioGRID) [PMID 25609649]; GCSH (BioGRID) [PMID 31536960]; GLOD4 (BioGRID) [PMID 31536960]; GPI (BioGRID) [PMID 31536960]; GSK3B (IntAct/BioGRID) [PMID 21900206]; GSTP1 (BioGRID) [PMID 31536960]; GSX1 (BioGRID) [PMID 33961781]; GTF2E2 (IntAct/BioGRID) [PMID 28514442, 33961781]; H1-0 (BioGRID) [PMID 35271311]; H2BC10 (BioGRID) [PMID 34079125]; H2BC21 (BioGRID) [PMID 35271311]; H2BC4 (BioGRID) [PMID 34079125]; H2BC6 (BioGRID) [PMID 34079125]; H2BC7 (BioGRID) [PMID 34079125]; H2BC8 (BioGRID) [PMID 34079125]; H3-3A (BioGRID) [PMID 36089195]; H3-3B (BioGRID) [PMID 36089195].
FEN1 interacts with H3C1 (IntAct/BioGRID) [PMID 29568061, 36089195]; H3C10 (IntAct/BioGRID) [PMID 29568061, 36089195]; H3C11 (IntAct/BioGRID) [PMID 29568061, 36089195]; H3C12 (IntAct/BioGRID) [PMID 29568061, 36089195]; H3C2 (IntAct/BioGRID) [PMID 29568061, 36089195]; H3C3 (IntAct/BioGRID) [PMID 29568061, 36089195]; H3C4 (IntAct/BioGRID) [PMID 29568061, 36089195]; H3C6 (IntAct/BioGRID) [PMID 29568061, 36089195]; H3C7 (IntAct/BioGRID) [PMID 29568061, 36089195]; H3C8 (IntAct/BioGRID) [PMID 29568061, 36089195]; H4C1 (DIP) [PMID 26751069]; H4C11 (DIP) [PMID 26751069]; H4C12 (DIP) [PMID 26751069]; H4C13 (DIP) [PMID 26751069]; H4C14 (DIP) [PMID 26751069]; H4C15 (DIP) [PMID 26751069]; H4C16 (DIP) [PMID 26751069]; H4C2 (DIP) [PMID 26751069]; H4C3 (DIP) [PMID 26751069]; H4C4 (DIP) [PMID 26751069]; H4C5 (DIP) [PMID 26751069]; H4C6 (DIP) [PMID 26751069]; H4C8 (DIP) [PMID 26751069]; H4C9 (DIP) [PMID 26751069]; HARS1 (BioGRID) [PMID 22863883].
FEN1 interacts with HDHD3 (BioGRID) [PMID 31536960]; HDLBP (BioGRID) [PMID 36244648]; HEY1 (BioGRID) [PMID 27129302]; HMGN5 (BioGRID) [PMID 35271311]; HNF4A (BIND) [PMID 14988562]; HNRNPA1 (BioGRID/HPRD) [PMID 14690413]; HOXC5 (BioGRID) [PMID 33961781]; HSD17B10 (IntAct/BioGRID) [PMID 29128334]; HSPA1A (BioGRID) [PMID 32687490]; HSPA1B (BioGRID) [PMID 32687490]; HSPA7 (BioGRID) [PMID 32687490]; HSPA8 (BioGRID) [PMID 32687490]; HUS1 (BioGRID) [PMID 16216273, 19535328, 30184152]; IFI16 (IntAct/BioGRID) [PMID 25665578]; JUN (IntAct) [PMID 25609649]; KIF14 (BioGRID) [PMID 31586073]; LIG1 (BioGRID) [PMID 26344197]; LMBR1L (BioGRID) [PMID 31073040]; LMNA (IntAct/BioGRID) [PMID 29568061]; LOXL2 (BioGRID) [PMID 31409639]; LPP (BioGRID) [PMID 22863883]; LRPPRC (IntAct/BioGRID) [PMID 26496610]; LRRK2 (IntAct) [PMID 31046837]; LTN1 (IntAct/BioGRID) [PMID 26496610]; MAPT (IntAct) [PMID 26269332].
FEN1 interacts with MARCHF6 (BioGRID) [PMID 32614325]; METTL1 (DIP) [PMID 26751069]; MOV10 (BioGRID) [PMID 22658674]; MRE11 (BioGRID) [PMID 26344197]; MSH2 (BioGRID) [PMID 26344197]; MSH6 (BioGRID) [PMID 26344197, 35271311]; MUS81 (IntAct) [PMID 22551069]; MYC (BioGRID) [PMID 29467282]; NAA40 (BioGRID) [PMID 33916271]; NCAPG (BioGRID) [PMID 16543152]; NDUFAB1 (BioGRID) [PMID 31536960]; NEK4 (IntAct/BioGRID) [PMID 25798074]; NR2C2 (BioGRID) [PMID 30463901]; NSD2 (BioGRID) [PMID 31248990]; NTRK1 (BioGRID) [PMID 25921289]; NXF1 (BioGRID) [PMID 22658674]; OGT (BioGRID) [PMID 32994395]; OTUB1 (IntAct) [PMID 26752685]; PAK4 (IntAct) [PMID 29100370]; PARP1 (BioGRID) [PMID 35271311]; PAXIP1 (BioGRID) [PMID 22990118]; PCNA (BIND/IntAct/DIP/BioGRID) [PMID 8668533, 8876181, 9178907, 9305916, 9545252, 9705499 and 29 more]; PDP1 (BioGRID) [PMID 31536960]; PFDN1 (BioGRID) [PMID 22863883]; PGLS (BioGRID) [PMID 31536960].
FEN1 interacts with PGM1 (BioGRID) [PMID 31536960]; PLEKHA4 (BioGRID) [PMID 31091453]; PPP1R21 (IntAct/BioGRID) [PMID 26496610]; PPP2R5D (BioGRID) [PMID 22863883]; PRKN (BioGRID) [PMID 35256949, 35509820]; PRNP (BioGRID) [PMID 36543142]; PTCRA (IntAct/BioGRID) [PMID 28514442, 33961781]; PTEN (BioGRID) [PMID 32249768]; RAB14 (BioGRID) [PMID 35831314]; RAD1 (BioGRID) [PMID 15556996, 16216273, 19535328, 30184152]; RAD21 (BioGRID) [PMID 22145905]; RAD9A (BioGRID) [PMID 16216273, 19535328]; RAF1 (BioGRID) [PMID 36244648]; RAP1A (BioGRID) [PMID 22939629]; RBM39 (BioGRID) [PMID 28302793]; RECQL (BioGRID) [PMID 26344197]; RNASEH2A (BioGRID) [PMID 35271311]; RPL31 (BioGRID) [PMID 34079125]; RPL35A (BioGRID) [PMID 33961781]; RPS16 (DIP) [PMID 26751069]; SEM1 (BioGRID) [PMID 24515614]; SHMT2 (BioGRID) [PMID 22658674]; SNCA (BioGRID) [PMID 36634849]; SNRNP27 (IntAct/BioGRID) [PMID 28514442, 33961781]; SNW1 (IntAct/BioGRID) [PMID 20467437].
FEN1 interacts with SOD1 (IntAct/BioGRID) [PMID 29128334]; SOX2 (BioGRID) [PMID 34732716]; SSRP1 (BioGRID) [PMID 35271311]; STK4 (IntAct) [PMID 23386615]; TAF1 (BIND) [PMID 12808131]; TAGLN (IntAct) [PMID 32774160]; TDP1 (IntAct/BioGRID) [PMID 30021884]; TERF1 (BioGRID) [PMID 21044950]; TERF2 (IntAct) [PMID 21044950]; TFG (BioGRID) [PMID 26344197]; TGM1 (BioGRID) [PMID 33961781]; TIPARP (BioGRID) [PMID 35439318]; TNPO3 (BioGRID) [PMID 22863883]; TOP1 (BioGRID) [PMID 35271311]; TOP2A (BioGRID) [PMID 35271311]; TRA2A (IntAct/BioGRID) [PMID 26496610]; TRAIP (BioGRID) [PMID 27462463]; TRIM28 (BioGRID) [PMID 29955894]; TRIM67 (BioGRID) [PMID 36215168]; UBE2O (BioGRID) [PMID 36273042]; USP47 (IntAct/BioGRID) [PMID 28514442, 33961781]; VCL (BIND) [PMID 15163412]; VCP (BioGRID) [PMID 35562734]; VRK1 (BioGRID) [PMID 22939629]; WDR4 (IntAct/DIP/BioGRID) [PMID 26751069].
FEN1 interacts with WDR5 (BioGRID) [PMID 33022573]; WDR76 (BioGRID) [PMID 25817432]; WRN (IntAct/BioGRID/HPRD) [PMID 11598021, 12356323, 14657243, 14688284, 16326861]; XRCC6 (BioGRID) [PMID 30585729]; ZNF263 (BioGRID) [PMID 32051553]; ZNF330 (BioGRID) [PMID 34079125]; ZRANB1 (BioGRID) [PMID 35944360].
FEN1 is in a complex with HUS1 (CORUM) [PMID 15556996]; RAD1 (CORUM) [PMID 15556996]; RAD9A (CORUM) [PMID 15556996]; WRN (CORUM) [PMID 24608430].